response to UV
Homo sapiens, Gene Ontology annotations

Any process that results in a change in state or activity of a cell or an organism (in terms of movement, secretion, enzyme production, gene expression, etc.) as a result of an ultraviolet radiation (UV light) stimulus. Ultraviolet radiation is electromagnetic radiation with a wavelength in the range of 10 to 380 nanometers.

Identifier: GO:0009411
Synonyms: response to ultraviolet light stimulus; response to ultraviolet radiation stimulus; response to UV light stimulus; response to UV radiation stimulus
Parent terms: is a response to light stimulus
Child terms with annotated genes: detection of UV (1); UV protection (9); response to UV-B (18); response to UV-C (10); cellular response to UV (78); response to UV-A (14)
Aspect: biological process
Evidence codes: IBA biological aspect of ancestor; IDA direct assay; IEA electronic annotation; IEP expression pattern; IGI genetic interaction; IMP mutant phenotype; ISS sequence or structural similarity; TAS traceable author statement

Genes annotated directly (33):
- BRSK1 (BR serine/threonine kinase 1): acts upstream of or within, IDA PMID:15150265 | involved in, IDA PMID:15150265
- CCAR2 (cell cycle and apoptosis regulator 2): involved in, IMP PMID:23352644
- CDKN2D (cyclin dependent kinase inhibitor 2D): involved in, IMP PMID:15750620
- CIRBP (cold inducible RNA binding protein): involved in, IDA PMID:11574538
- DDB2 (damage specific DNA binding protein 2): involved in, IDA PMID:12732143; IBA
- DTL (denticleless E3 ubiquitin protein ligase adapter): involved in, IDA PMID:18794347
- ELANE (elastase, neutrophil expressed): involved in, IDA PMID:11928814
- ERCC3 (ERCC excision repair 3, TFIIH core complex helicase subunit): involved in, IMP PMID:17509950
- ERCC4 (ERCC excision repair 4, endonuclease catalytic subunit): involved in, IMP PMID:16678501; IEA
- ERCC5 (ERCC excision repair 5, endonuclease): involved in, IMP PMID:16167068; IDA PMID:8710877; IEA
- ERCC8 (ERCC excision repair 8, CSA ubiquitin ligase complex subunit): involved in, IDA PMID:12732143; IMP PMID:7664335; IEA
- GTF2H2 (general transcription factor IIH subunit 2): involved in, TAS PMID:8194529
- MAP2K7 (mitogen-activated protein kinase kinase 7): involved in, IDA PMID:9535930
- MAP4K3 (mitogen-activated protein kinase kinase kinase kinase 3): involved in, IDA PMID:9275185
- MAPK8 (mitogen-activated protein kinase 8): acts upstream of or within, IDA PMID:14967141
- MEN1 (menin 1): involved in, IDA PMID:16690369
- MSH6 (mutS homolog 6): involved in, ISS
- PCLAF (PCNA clamp associated factor): involved in, IDA PMID:23000965
- POLD1 (DNA polymerase delta 1, catalytic subunit): involved in, TAS PMID:3146346
- PRIMPOL (primase and DNA directed polymerase): involved in, IDA PMID:24240614; IDA PMID:24267451; IBA
- RPAIN (RPA interacting protein): acts upstream of or within, IDA PMID:16135809
- SERPINB13 (serpin family B member 13): involved in, TAS PMID:9297979
- SIRT6 (sirtuin 6): involved in, IDA PMID:19109893
- SPRTN (SprT-like N-terminal domain): involved in, IDA PMID:22681887; IDA PMID:22894931; IDA PMID:22902628
- TP53I13 (tumor protein p53 inducible protein 13): involved in, IEP PMID:14767535
- TRIM32 (tripartite motif containing 32): involved in, ISS; IEA
- UBE2A (ubiquitin conjugating enzyme E2 A): involved in, IGI with UniProtKB:P06104 PMID:1717990; IEA
- UBE2B (ubiquitin conjugating enzyme E2 B): involved in, IGI with UniProtKB:P06104 PMID:1717990; IEA
- UBE4B (ubiquitination factor E4B): involved in, IDA PMID:11802788
- USF1 (upstream transcription factor 1): involved in, ISS; IEA
- USP1 (ubiquitin specific peptidase 1): involved in, IDA PMID:18082604
- UVSSA (UV stimulated scaffold protein A): involved in, IMP PMID:22466610; IMP PMID:22466611; IMP PMID:22466612; IEA; 1 more
- ZRANB3 (zinc finger RANBP2-type containing 3): involved in, IDA PMID:22704558

Genes annotated directly: involved in, IEA (6):
CASP9, CAT, PRKAA1, TP53, TYR, XPC

Further genes annotated to more specific terms (91):
NPM1, H2AC25, MME, COPS9, CUL4B, POLK, CUL4A, MFAP4, RHBDD1, PARP1, PRKCD, DCUN1D3, MDM2, SIRT1, PTPRK, TAF1, MMP2, MAP3K20, TIMP1, GPX1, EIF2AK4, IVL, ZBTB1, FEN1, MYC,
BAK1, RPL26, ST20, OPN3, USP28, CDKN1A, ACTR5, CRIP1, HYAL1, PCNA, FBXW7, HYAL3, MMP9, MMP3, AKT1, MAP3K4, NSMCE3, SCARA3, BCL3, KDM1A, NOC2L, DHX36, MSH2, ATR, CCND1,
MAPK14, MMP1, SMPD1, METTL3, SDE2, RELA, PPID, NEDD4, EGFR, SDF4, AURKB, EIF2S1, MC1R, POLD3, RBX1, YY1, DDB1, XPA, RHNO1, IL12A, STK11, MAPK11, TMEM161A, DSG1, OPN1SW,
MAPK13, TRIAP1, OPN5, N4BP1, ALDH3A1, IL12B, RUVBL2, WRN, HYAL2, NLRP1, POLH, ERCC1, AQP1, INO80, ATF4, CERS1
